Organism: Homo sapiens
Source: Harmonizome dataset COMPARTMENTS Text-mining Protein Localization Evidence Scores
Set type: cellular component
Association: protein-cellular component associations from automated text-mining of biomedical literature
Measurement: association by text-mining

Genes (326):
MYO1G AKAP13 ARHGAP45 AP1M2 HAS1 AP2M1 AP2B1 EPS15 KRT38 HLA-A SNAP91 DAB2 EPN1 AP1M1 CLINT1 KRT37 ARF1 GSTM1 AP1B1 STON2 KRT36 GGA2 TF AP1G1 LDLRAP1
SYNRG TFRC AP1G2 HLA-C NECAP1 ADORA3 CORO7 KIF13A HIP1 DNAJC6 GGA1 ARHGAP23 TGOLN2 AP3S1 ARHGAP20 ARHGAP25 ARHGAP12 ARHGAP19 AP3D1 UGT2B17 CD4 MOB4 AFTPH TFAP2A ARHGAP22
SUPT20H FCHO1 ARHGAP9 GAK AAK1 ARRB1 M6PR ARF6 LRRN3 HIP1R ATP6AP1 AAGAB SRGAP1 DENND1A ARHGAP6 BICC1 EPN2 ARHGAP26 NECAP2 GMIP RABEP1 A2M SYNJ1 AP4E1 MGAM
RCAN1 HPS1 AMPH AP2S1 EGFR CDKN2A PGRMC1 HSPA8 NAV2 AP1AR CHN1 PICALM ST8SIA5 ARHGAP27 STON1 ABCA7 SRGAP3 ARF5 GGA3 BST2 GSTA2 ARHGAP15 ARHGAP24 ARHGAP17 UBE2W
IGLV1-50 ARHGAP5 COPE RHOU DVL2 GSTA3 FURIN GSTA4 DHX9 GSTA1 LDLR HPCA SGIP1 ADRB2 SLC2A8 AGAP1 SCNN1G ARHGAP4 STX6 FCHO2 HAL ERVW-1 PIK3R1 ARRB2 SLC2A12
AP4B1 MYO6 PIK3R2 PACS1 RNF111 PIP4K2A MAFG AP1S2 HBA1 HBA2 NEDD4L CST3 SYT1 ARHGAP10 CTLA4 FZD4 STRN CDC42EP4 MIDN IGF2R STARD8 CHN2 STX4 NEDD4 SCYL2
DNM1 STRN4 RAB32 LRP10 SRC KCNJ4 TRAC AP1S1 SURF4 RAP2B RAB8A NCR2 ARHGAP21 SAR1A ARF3 ABCB11 RAB1B GRK3 RAB4B DHX36 NUMB UBR4 DNER SLC9B2 TSG101
CSTA RACGAP1 ST8SIA6 ALPG ALPL ALPP ADRA1B HLA-B FIG4 CERS2 KRT32 EPS15L1 SORL1 OCRL KRT35 TRAPPC2 BLOC1S6 GLB1 KCNJ1 OPTN HSPA4 GPR39 PDGFB KIF16B TXNDC17
HGS DLG1 ARHGAP18 NBPF10 SIGLEC7 LY9 PLIN3 DDX56 LAMP1 GRIN2B PRB3 IGHV4-39 PDCD6IP UTY ADORA2B MAFF IL2RA RAB31 SPAM1 NOTCH1 ARFRP1 GCM2 NSF TSPAN7 GRIP1
SLC16A8 ST8SIA4 ULBP2 KCNE3 KRT75 RD3 SNX4 SLC6A4 VPS45 SH3GL2 L1CAM BOLL KCNJ2 CD207 BCL2A1 MAF KRT31 HYAL1 C19orf48P SOS1 CTSH DDX1 PIP5K1C NTSR1 AP3B1
PPAN CDK20 TECR UNC13D MLST8 GADD45A GSAP PCLO HLA-DQB1 ARHGAP1 MAFB NEUROG1 RTN1 ALB ST8SIA2 USO1 NTS TFIP11 CD80 LYST CD63 CTSB CD1B SNAPIN IL2
CLTC LAMP2 STX2 SLC36A4 MGAT4C RAB27A RPS13 ITGA2 CABIN1 SPINT1 SNAP23 KRT83 NDN HLA-DRB1 CAT GLA DRD3 OSGEP DRD4 CYP1A2 ARF4 HPD CTSL GP2 NT5C1A
DDIT3 GCDH TARP FYB1 HPS4 IL4R CD19 KIR2DL2 SEPTIN5 PIGR FZD6 NBPF8 ITSN1 SLPI PER3 PER2 SH2D1A PCSK6 MSMB CASK C4A HCFC1 IGHV3-30 AMPD2 KCNJ3
RAB38

Set: ap-type membrane coat adaptor complex
Any of several heterotetrameric complexes that link clathrin (or another coat-forming molecule, as hypothesized for AP-3 and AP-4) to a membrane surface; they are found on coated pits and coated vesicles, and mediate sorting of cargo proteins into vesicles. Each AP complex contains two large (a beta and one of either an alpha, gamma, delta, or epsilon) subunits (110-130 kDa), a medium (mu) subunit (approximately 50 kDa), and a small (sigma) subunit (15-20 kDa). (Gene Ontology, GO_0030119)
